microRNA: hsa-miR-100-5p
Species: Homo sapiens
Database: ENCORI (starBase), predicted sites supported by Argonaute CLIP-seq

Targets (209):
CXCL16, FZD5, ITGB3, RNF144B, AUTS2, PPP4R3B, IGF1R, BSG, MTMR3, TRAK1, ATXN2, TAOK1, SYNCRIP, ZBTB7A, SMARCA5, EPDR1, EPB41L1, PODXL, PPP3CA, MYCBP, RAB6B, CDC25A, CD274, PPM1H, ZNF483,
ANKRD52, AL358472.7, NKTR, PLBD2, MBNL1, FOXA1, NTRK3, U2SURP, DLG5, ATP11A, PTPN11, TIMM10B, ENTPD6, NR6A1, ZNF786, TTYH3, SNX9, SETD1B, IGF2, PTGR3, HIP1, ZFYVE9, MEAK7, KIF1B, TSPYL4,
SLC39A1, PHC3, FGFR3, SLC25A38, MYADM, RBFOX1, CIZ1, TACC1, KBTBD8, TULP4, SULT4A1, RCBTB1, KIF3C, FOXP1, ABHD2, PPIA, SLC35F2, FLNB, CALM2, CAPNS1, AIRIM, RAPH1, RAB15, FAIM2, TBCB,
FUT1, RUNX3, ILRUN, LRRC8B, ZDHHC18, KDM6B, GMPS, NPDC1, RASA3, ZNF197, LAMA5, PDE2A, MYCBP2, TRIM71, LRRN1, GRHL1, HS1BP3, TSPYL2, ATP2B4, KLF3, SMARCA4, KIAA1191, SLC39A6, CDC50A, NOL4L,
BEND7, AGO2, NPC1, MINDY2, CLDN11, CHERP, FOXO3, ZNF106, ACADVL, DCAF5, FKBP5, PRDM1, BAZ2A, GPRC5B, SKI, EPN2, DVL3, FOXJ3, HS3ST3B1, KMT2D, ZNF618, RRAGD, ABHD4, LARP4B, HOXA1,
DNAJB6, WDFY3, LIF, ICMT, SGPL1, SMARCD1, ADAM19, PFKFB3, HENMT1, COPS7B, TSPAN14, FANCI, PLEKHB2, STAT5B, AL139300.1, JRK, MTOR, JAGN1, GOLM2, RAC1, PRKAB2, CCDC117, IMPDH1, GPR180, DNASE2,
FOSL2, RMND5A, PLCL2, MBD3, E2F7, INSM1, FZD8, IFIT2, API5, ZBTB4, ERGIC1, NMT1, RAB3B, VLDLR, SPOCK2, KLC1, TRIB2, NFYA, PCSK9, CPEB2, HYCC2, ZNF845, SZRD1, MAPRE2, SLC44A1,
EDC3, SNU13, CELSR1, JPH3, CDK6, ZFX, DYRK1A, ATP6AP1, EEF2K, RAP1B, FANCC, PKNOX1, PDXK, RIMS4, SYNJ1, MAP9, HIPK2, KIAA1549L, CD93, SLC35F1, NT5DC3, AC132217.2, CCDC124, GNL3L, WDR37,
NPR3, DNAJB4, LRPAP1, TRIB1, IREB2, SPEN, TMEM87B, PLEKHH1, NIPAL2
